FN1 (Homo sapiens): relations recorded in curated interaction databases (part 1 of 2)

FN1 interacts with AARS1 (IntAct/BioGRID) [PMID 19738201]; ABCF1 (IntAct/BioGRID) [PMID 19738201]; ACACA (IntAct/BioGRID) [PMID 19738201]; ACLY (IntAct/BioGRID) [PMID 19738201]; ACOT13 (IntAct/BioGRID) [PMID 19738201]; ACP1 (BioGRID) [PMID 19738201]; ACP3 (HPRD) [PMID 15174051]; ACTB (BioGRID) [PMID 19738201]; ACTBL2 (IntAct) [PMID 19738201]; ACTG1 (BioGRID) [PMID 23750785]; ACTN4 (IntAct/BioGRID) [PMID 19738201]; ACTR2 (BioGRID) [PMID 19738201]; ACTR3 (IntAct/BioGRID) [PMID 19738201]; ADAMTS4 (HPRD) [PMID 15161923]; ADGRG2 (HPRD) [PMID 15174051]; ADRA1B (HPRD) [PMID 15174051]; AFDN (IntAct/BioGRID) [PMID 19738201]; AGA (HPRD) [PMID 15174051]; AGPAT1 (BioGRID/HPRD) [PMID 15174051, 33961781]; AGRN (BioGRID) [PMID 29872149]; AHNAK (IntAct/BioGRID) [PMID 19738201]; AHSG (HPRD) [PMID 15174051]; AIMP2 (IntAct/BioGRID) [PMID 19738201]; AKAP8 (HPRD) [PMID 12149247]; AKR1C1 (IntAct/BioGRID) [PMID 19738201].
FN1 interacts with AKR7A2 (BioGRID) [PMID 19738201]; ALB (IntAct/BioGRID/HPRD) [PMID 15174051]; ALDH1B1 (IntAct/BioGRID) [PMID 19738201]; ALDOA (IntAct/BioGRID) [PMID 19738201]; ALYREF (IntAct/BioGRID) [PMID 19738201]; AMBP (BioGRID/HPRD) [PMID 7519849]; AMPD3 (HPRD) [PMID 15174051]; ANOS1 (BioGRID) [PMID 20874775]; ANP32B (IntAct/BioGRID) [PMID 19738201]; ANXA1 (IntAct/BioGRID) [PMID 19738201]; ANXA2 (IntAct/BioGRID) [PMID 19738201]; AP1M1 (HPRD) [PMID 15174051]; AP2A1 (IntAct/BioGRID) [PMID 19738201]; AP2A2 (IntAct/BioGRID) [PMID 19738201]; AP2B1 (IntAct/BioGRID) [PMID 19738201]; AP2M1 (IntAct/BioGRID) [PMID 19738201]; AP4E1 (HPRD) [PMID 15174051]; APCS (BioGRID/HPRD) [PMID 12100475]; APOA1 (IntAct/BioGRID/HPRD) [PMID 15174051]; APOA2 (HPRD) [PMID 15174051]; APOA4 (HPRD) [PMID 15174051]; APOBEC3C (IntAct/BioGRID) [PMID 19738201]; APOBEC3D (BioGRID) [PMID 19738201]; APOC1 (HPRD) [PMID 15174051]; APOC2 (HPRD) [PMID 15174051].
FN1 interacts with APOC3 (HPRD) [PMID 15174051]; APOE (HPRD) [PMID 15174051]; APOL1 (HPRD) [PMID 15174051]; APOLD1 (BioGRID) [PMID 19738201]; APRT (BioGRID) [PMID 19738201]; AR (BioGRID) [PMID 32814769]; ARF1 (BioGRID) [PMID 35844135]; ARF6 (IntAct/BioGRID) [PMID 19738201]; ARHGEF1 (IntAct/BioGRID) [PMID 19738201]; ARL2 (IntAct/BioGRID) [PMID 19738201]; ARL6 (BioGRID) [PMID 35844135]; ARMS2 (IntAct) [PMID 19696174]; ARPC3 (IntAct/BioGRID) [PMID 19738201]; ARPC4 (IntAct/BioGRID) [PMID 19738201]; ATAD3A (BioGRID) [PMID 19738201]; ATF1 (BioGRID) [PMID 19738201]; ATM (HPRD) [PMID 15174051]; ATP5F1A (IntAct/BioGRID) [PMID 19738201]; ATP5F1B (IntAct/BioGRID) [PMID 19738201]; ATP5F1C (IntAct/BioGRID) [PMID 19738201]; ATP6V1B2 (IntAct/BioGRID) [PMID 19738201]; ATXN10 (BioGRID) [PMID 16498633]; ATXN7 (IntAct/BioGRID) [PMID 21078624]; BAG2 (IntAct/BioGRID) [PMID 19738201]; BAG6 (IntAct/BioGRID) [PMID 19738201].
FN1 interacts with BAZ1B (HPRD) [PMID 15174051]; BBC3 (HPRD) [PMID 15174051]; BCAR1 (IntAct) [PMID 28007913]; BCL2L11 (IntAct) [PMID 17446270]; BMI1 (IntAct) [PMID 34316702]; BMP2K (IntAct/BioGRID) [PMID 19738201]; BROX (IntAct/BioGRID) [PMID 19738201]; BUB3 (BioGRID) [PMID 19738201]; BZW2 (IntAct/BioGRID) [PMID 19738201]; C1QA (BioGRID/HPRD) [PMID 6981115, 15174051]; C1QB (IntAct/BioGRID) [PMID 23750785, 26186194, 28514442, 33961781]; C1QBP (IntAct/BioGRID) [PMID 19738201]; C1QC (BioGRID/HPRD) [PMID 15174051, 23750785]; C1QTNF1 (BioGRID) [PMID 33961781]; C1S (BioGRID) [PMID 23750785]; C3 (BioGRID/HPRD) [PMID 15174051, 23750785]; C4A (BioGRID) [PMID 23750785]; C4BPA (BioGRID) [PMID 23750785]; C6 (BioGRID) [PMID 23750785]; C9 (BioGRID) [PMID 23750785]; CABLES1 (HPRD) [PMID 15174051]; CACYBP (IntAct/BioGRID) [PMID 19738201]; CAMTA1 (HPRD) [PMID 15174051]; CAND1 (IntAct/BioGRID) [PMID 19738201]; CAP1 (IntAct/BioGRID) [PMID 19738201].
FN1 interacts with CAPN1 (BioGRID) [PMID 19738201]; CAPNS1 (BioGRID) [PMID 19738201]; CAPZA1 (IntAct/BioGRID) [PMID 19738201]; CAPZB (IntAct/BioGRID) [PMID 19738201]; CASP14 (BioGRID) [PMID 23750785]; CBX3 (IntAct/BioGRID) [PMID 19738201]; CCAR2 (BioGRID) [PMID 19738201]; CCN2 (IntAct) [PMID 16457822]; CCN3 (BioGRID/HPRD) [PMID 12902636]; CCR1 (BioGRID) [PMID 33961781]; CCT2 (IntAct/BioGRID) [PMID 19738201]; CCT3 (BioGRID) [PMID 19738201]; CCT4 (IntAct/BioGRID) [PMID 19738201]; CCT5 (IntAct/BioGRID) [PMID 19738201]; CCT6A (BioGRID) [PMID 19738201]; CCT7 (BioGRID) [PMID 19738201]; CCT8 (BioGRID) [PMID 19738201]; CD163 (IntAct) [PMID 22309204]; CD36 (HPRD) [PMID 9334230]; CD44 (BioGRID) [PMID 1730778]; CD79A (IntAct) [PMID 18243143]; CDC45 (HPRD) [PMID 15174051]; CDCP1 (HPRD) [PMID 15174051]; CDK1 (BioGRID) [PMID 19738201]; CDKN2A (BioGRID) [PMID 21988832].
FN1 interacts with CELF2 (IntAct/BioGRID) [PMID 19738201]; CEP44 (HPRD) [PMID 15174051]; CER1 (IntAct/BioGRID) [PMID 26186194, 28514442, 33961781]; CFB (BioGRID/HPRD) [PMID 15174051, 23750785]; CFD (HPRD) [PMID 15174051]; CFH (HPRD) [PMID 15174051]; CFL1 (IntAct/BioGRID) [PMID 19738201]; CFTR (IntAct) [PMID 29924966]; CGA (BioGRID) [PMID 33961781]; CGAS (BioGRID) [PMID 30471916]; CHKB (HPRD) [PMID 15174051]; CIRBP (BioGRID) [PMID 19738201]; CKAP5 (IntAct/BioGRID) [PMID 19738201]; CLCA2 (HPRD) [PMID 15174051]; CLEC14A (BioGRID) [PMID 23979707]; CLIC1 (BioGRID) [PMID 19738201]; CLIC2 (IntAct/BioGRID) [PMID 19738201]; CLIC5 (IntAct/BioGRID) [PMID 19738201]; CLNS1A (IntAct/BioGRID) [PMID 19738201]; CLTA (BioGRID) [PMID 19738201]; CLTB (IntAct/BioGRID) [PMID 19738201]; CLTC (IntAct/BioGRID) [PMID 19738201]; CLU (HPRD) [PMID 15174051]; CNMD (HPRD) [PMID 15174051]; CNN2 (IntAct/BioGRID) [PMID 19738201].
FN1 interacts with CNOT1 (IntAct/BioGRID/HPRD) [PMID 15174051, 19738201]; COL13A1 (HPRD) [PMID 11956183]; COL1A1 (IntAct/DIP/HPRD) [PMID 8468356, 20541508, 25290767, 26848503]; COL1A2 (HPRD) [PMID 8468356]; COL2A1 (HPRD) [PMID 3997552, 9334230]; COL4A1 (HPRD) [PMID 3997552, 9334230]; COL4A2 (HPRD) [PMID 3997552, 9334230]; COL4A3 (HPRD) [PMID 3997552]; COL4A4 (HPRD) [PMID 3997552]; COL4A5 (HPRD) [PMID 3997552]; COL4A6 (HPRD) [PMID 3997552]; COL6A1 (HPRD) [PMID 9334230]; COL6A2 (HPRD) [PMID 8168508]; COL7A1 (BioGRID/HPRD) [PMID 7963647, 9169408]; COL8A2 (BioGRID) [PMID 26186194, 28514442, 33961781]; COL9A1 (BioGRID) [PMID 21768108]; COLQ (IntAct/BioGRID) [PMID 28514442, 33961781]; COMP (HPRD) [PMID 12225811]; COMT (IntAct/BioGRID) [PMID 19738201]; COPB1 (IntAct/BioGRID) [PMID 19738201]; COPE (IntAct/BioGRID) [PMID 19738201]; COPG1 (BioGRID) [PMID 19738201]; CORO1B (IntAct/BioGRID) [PMID 19738201]; CORO1C (IntAct/BioGRID) [PMID 19738201]; CP (HPRD) [PMID 15174051].
FN1 interacts with CPB2 (BioGRID) [PMID 23750785]; CPNE1 (IntAct/BioGRID) [PMID 19738201]; CPSF6 (IntAct/BioGRID) [PMID 19738201]; CPSF7 (IntAct/BioGRID) [PMID 19738201]; CRB1 (HPRD) [PMID 15174051]; CROT (HPRD) [PMID 15174051]; CRP (BioGRID/HPRD) [PMID 6693419]; CSE1L (BioGRID) [PMID 19738201]; CSNK2A1 (IntAct/BioGRID) [PMID 19738201]; CSNK2B (IntAct/BioGRID) [PMID 19738201]; CST3 (HPRD) [PMID 15174051]; CSTL1 (BioGRID) [PMID 33961781]; CTR9 (IntAct/BioGRID/HPRD) [PMID 15174051, 26496610]; CTSD (HPRD) [PMID 3988746]; CTSL (HPRD) [PMID 15174051]; CX3CL1 (IntAct) [PMID 24789099]; CXCL12 (BioGRID/HPRD) [PMID 11023498]; DAB2 (IntAct/BioGRID) [PMID 19738201]; DARS1 (BioGRID) [PMID 19738201]; DAZAP1 (BioGRID) [PMID 19738201]; DBN1 (BioGRID) [PMID 19738201]; DCD (HPRD) [PMID 15174051]; DCN (IntAct/HPRD) [PMID 1468447, 1747115]; DDAH2 (BioGRID) [PMID 19738201]; DDOST (BioGRID) [PMID 19738201].
FN1 interacts with DDX1 (IntAct/BioGRID) [PMID 19738201]; DDX17 (BioGRID) [PMID 19738201]; DDX18 (IntAct/BioGRID) [PMID 19738201]; DDX21 (BioGRID) [PMID 19738201]; DDX39B (BioGRID) [PMID 19738201]; DDX3X (BioGRID) [PMID 19738201]; DDX47 (IntAct/BioGRID) [PMID 19738201]; DDX5 (BioGRID) [PMID 19738201]; DDX6 (IntAct/BioGRID) [PMID 19738201]; DECR1 (BioGRID) [PMID 19738201]; DERL1 (HPRD) [PMID 15174051]; DGKG (HPRD) [PMID 15174051]; DHX15 (IntAct/BioGRID) [PMID 19738201]; DHX30 (IntAct/BioGRID) [PMID 19738201]; DHX9 (BioGRID) [PMID 19738201]; DIAPH1 (IntAct/BioGRID) [PMID 19738201]; DICER1 (HPRD) [PMID 15174051]; DIMT1 (IntAct/BioGRID) [PMID 19738201]; DISC1 (IntAct/BioGRID) [PMID 29961565]; DLD (IntAct/BioGRID) [PMID 19738201]; DMD (HPRD) [PMID 15174051]; DNAJB1 (IntAct/BioGRID) [PMID 19738201]; DNM2 (BioGRID) [PMID 19738201]; DNTT (HPRD) [PMID 15174051]; DRG1 (BioGRID) [PMID 19738201].
FN1 interacts with DSCR9 (IntAct) [PMID 35914814]; DUSP10 (BioGRID) [PMID 21988832]; DYNC1H1 (BioGRID) [PMID 19738201]; DYRK1A (BioGRID) [PMID 31024071]; ECM1 (BioGRID) [PMID 33961781]; ECPAS (IntAct/BioGRID) [PMID 19738201]; EEF1A1 (BioGRID) [PMID 19738201]; EEF1B2 (IntAct/BioGRID) [PMID 19738201]; EEF1D (BioGRID) [PMID 19738201]; EEF1G (BioGRID) [PMID 19738201]; EEF2 (IntAct/BioGRID) [PMID 19738201]; EFTUD2 (IntAct/BioGRID) [PMID 19738201]; EGFL7 (BioGRID) [PMID 33961781]; EGFR (IntAct/BioGRID) [PMID 20029029]; EIF2S1 (BioGRID) [PMID 19738201]; EIF2S3 (IntAct/BioGRID) [PMID 19738201]; EIF3A (BioGRID) [PMID 19738201]; EIF3B (IntAct/BioGRID) [PMID 19738201]; EIF3D (BioGRID) [PMID 19738201]; EIF3E (BioGRID) [PMID 19738201]; EIF3F (IntAct/BioGRID) [PMID 19738201]; EIF3K (IntAct/BioGRID) [PMID 19738201]; EIF3L (BioGRID) [PMID 19738201]; EIF4A1 (IntAct/BioGRID) [PMID 19738201]; EIF4A3 (BioGRID) [PMID 19738201].
FN1 interacts with EIF4G1 (BioGRID) [PMID 19738201]; EIF4G2 (BioGRID) [PMID 19738201]; EIF4H (IntAct/BioGRID) [PMID 19738201]; EIF5 (IntAct/BioGRID) [PMID 19738201]; EIF5B (IntAct/BioGRID) [PMID 19738201]; ELAVL1 (IntAct/BioGRID) [PMID 19738201]; EMG1 (IntAct/BioGRID) [PMID 19738201]; ENO1 (IntAct/BioGRID) [PMID 19738201]; EPB41 (IntAct/BioGRID) [PMID 19738201]; EPN1 (IntAct/BioGRID) [PMID 19738201]; EPRS1 (BioGRID) [PMID 19738201]; EPS15 (IntAct/BioGRID) [PMID 19738201]; ERLIN2 (IntAct/BioGRID) [PMID 19738201]; ERP44 (IntAct/BioGRID) [PMID 28514442, 33961781]; ESD (BioGRID) [PMID 19738201]; ESYT1 (IntAct/BioGRID) [PMID 19738201]; ESYT2 (IntAct/BioGRID) [PMID 19738201]; EWSR1 (BioGRID) [PMID 19738201]; EZR (BioGRID) [PMID 19738201]; F13A1 (BioGRID/HPRD) [PMID 8905624]; F2 (BioGRID/HPRD) [PMID 15174051, 23750785]; F7 (HPRD) [PMID 15174051]; FAM20C (IntAct) [PMID 26091039]; FAM83C (HPRD) [PMID 15174051]; FAM86B3P (BioGRID) [PMID 21988832].
FN1 interacts with FANCD2 (BioGRID) [PMID 31180492]; FARSB (IntAct/BioGRID/HPRD) [PMID 11801638, 19738201]; FASLG (IntAct/BioGRID/HPRD) [PMID 11276204, 25241761]; FASN (BioGRID) [PMID 19738201]; FAU (IntAct/BioGRID) [PMID 19738201]; FBL (BioGRID) [PMID 19738201]; FBLN1 (BioGRID/HPRD) [PMID 1400330, 21988832]; FBLN2 (BioGRID/HPRD) [PMID 7500359, 10848816]; FBN1 (IntAct) [PMID 25034023]; FBN2 (IntAct) [PMID 25034023]; FBN3 (IntAct) [PMID 25034023]; FBXO2 (BioGRID) [PMID 33961781]; FCN2 (IntAct) [PMID 27141819]; FCN3 (IntAct) [PMID 27141819]; FDFT1 (IntAct/BioGRID) [PMID 19738201]; FEN1 (IntAct/BioGRID) [PMID 19738201]; FERMT3 (IntAct/BioGRID) [PMID 19738201]; FGA (BioGRID/HPRD) [PMID 15174051, 23750785]; FGB (BioGRID) [PMID 23750785]; FGG (BioGRID) [PMID 23750785]; FKBP9 (IntAct/BioGRID) [PMID 28514442, 33961781]; FLNA (IntAct/BioGRID) [PMID 19738201]; FLNB (IntAct/BioGRID) [PMID 19738201]; FLNC (BioGRID) [PMID 19738201]; FLOT1 (IntAct/BioGRID) [PMID 19738201].
FN1 interacts with FLOT2 (IntAct/BioGRID) [PMID 19738201]; FSCN1 (IntAct/BioGRID) [PMID 19738201]; FST (HPRD) [PMID 16336961]; FSTL3 (HPRD) [PMID 16336961]; FUBP1 (BioGRID) [PMID 19738201]; FUBP3 (BioGRID) [PMID 19738201]; FUS (IntAct/BioGRID) [PMID 19738201]; FYN (IntAct/HPRD) [PMID 12917446, 17130124]; G3BP1 (BioGRID) [PMID 19738201]; G6PD (IntAct/BioGRID) [PMID 19738201]; GABBR1 (HPRD) [PMID 15174051]; GALE (IntAct/BioGRID) [PMID 19738201]; GALNT6 (HPRD) [PMID 10464263]; GAPDH (BioGRID) [PMID 19738201, 23750785]; GAR1 (IntAct/BioGRID) [PMID 19738201]; GARIN5B (HPRD) [PMID 15174051]; GART (IntAct/BioGRID) [PMID 19738201]; GCN1 (BioGRID/HPRD) [PMID 15174051, 19738201]; GDI2 (IntAct/BioGRID) [PMID 19738201, 28514442, 33961781]; GFAP (HPRD) [PMID 15174051]; GJC2 (HPRD) [PMID 15174051]; GLRX3 (IntAct/BioGRID) [PMID 19738201]; GLUD1 (IntAct/BioGRID) [PMID 19738201]; GMPS (IntAct/BioGRID) [PMID 19738201]; GNAI3 (IntAct/BioGRID) [PMID 19738201].
FN1 interacts with GNG8 (BioGRID) [PMID 33961781]; GRAP2 (HPRD) [PMID 15174051]; GRB2 (IntAct/BioGRID) [PMID 18230642, 18624398, 19738201]; GSN (BioGRID/HPRD) [PMID 6092370, 15174051, 23750785]; GSTK1 (IntAct/BioGRID) [PMID 19738201]; GSTO1 (IntAct/BioGRID) [PMID 19738201]; GSTP1 (BioGRID) [PMID 19738201, 23750785]; GTPBP4 (IntAct/BioGRID) [PMID 19738201]; GZMB (IntAct) [PMID 23228447]; H1-3 (BioGRID) [PMID 19738201]; H1-5 (IntAct/BioGRID) [PMID 19738201]; H2AC1 (IntAct/BioGRID) [PMID 19738201]; H2AC7 (BioGRID) [PMID 19738201]; H2AZ2 (IntAct/BioGRID) [PMID 19738201]; H2BC11 (IntAct/BioGRID) [PMID 19738201]; H2BC12 (BioGRID) [PMID 19738201]; H2BC12L (IntAct) [PMID 19738201]; H3C13 (BioGRID) [PMID 19738201]; H3C14 (BioGRID) [PMID 19738201]; H3C15 (BioGRID) [PMID 19738201]; H4C1 (BioGRID) [PMID 19738201]; H4C11 (BioGRID) [PMID 19738201]; H4C12 (BioGRID) [PMID 19738201]; H4C13 (BioGRID) [PMID 19738201]; H4C14 (BioGRID) [PMID 19738201].
FN1 interacts with H4C15 (BioGRID) [PMID 19738201]; H4C16 (BioGRID) [PMID 19738201]; H4C2 (BioGRID) [PMID 19738201]; H4C3 (BioGRID) [PMID 19738201]; H4C4 (BioGRID) [PMID 19738201]; H4C5 (BioGRID) [PMID 19738201]; H4C6 (BioGRID) [PMID 19738201]; H4C8 (BioGRID) [PMID 19738201]; H4C9 (BioGRID) [PMID 19738201]; HADHA (IntAct/BioGRID) [PMID 19738201]; HBA1 (BioGRID) [PMID 19738201]; HBA2 (BioGRID) [PMID 19738201]; HBZ (BioGRID) [PMID 19738201]; HDAC1 (IntAct/BioGRID) [PMID 19738201]; HDLBP (BioGRID) [PMID 36244648]; HGF (IntAct/BioGRID/HPRD) [PMID 15717924, 25241761]; HIF1A (IntAct/BioGRID) [PMID 26496610]; HIP1R (BioGRID) [PMID 19738201]; HMGA1 (IntAct/BioGRID) [PMID 19738201]; HMGB1 (IntAct/BioGRID) [PMID 19738201]; HMGB2 (IntAct/BioGRID) [PMID 19738201]; HNRNPA0 (BioGRID) [PMID 19738201]; HNRNPA1 (BioGRID) [PMID 19738201]; HNRNPA2B1 (BioGRID) [PMID 19738201]; HNRNPA3 (BioGRID) [PMID 19738201].
FN1 interacts with HNRNPAB (BioGRID) [PMID 19738201]; HNRNPC (BioGRID) [PMID 19738201]; HNRNPD (BioGRID) [PMID 19738201]; HNRNPDL (IntAct/BioGRID) [PMID 19738201]; HNRNPF (IntAct/BioGRID) [PMID 19738201]; HNRNPH1 (BioGRID) [PMID 19738201]; HNRNPH2 (IntAct/BioGRID) [PMID 19738201]; HNRNPH3 (BioGRID) [PMID 19738201]; HNRNPK (IntAct/BioGRID) [PMID 19738201]; HNRNPL (BioGRID) [PMID 19738201]; HNRNPM (BioGRID) [PMID 19738201]; HNRNPR (BioGRID) [PMID 19738201]; HNRNPU (BioGRID) [PMID 19738201]; HOXA1 (IntAct/BioGRID) [PMID 21653829]; HP (HPRD) [PMID 15174051]; HPX (HPRD) [PMID 15174051]; HRG (BioGRID) [PMID 21988832]; HSD17B10 (BioGRID) [PMID 19738201]; HSP90AA1 (BioGRID) [PMID 19738201, 31273033]; HSP90AB1 (BioGRID) [PMID 19738201]; HSPA1A (IntAct/BioGRID) [PMID 19738201]; HSPA1B (IntAct/BioGRID) [PMID 19738201]; HSPA5 (IntAct/BioGRID) [PMID 19738201]; HSPA7 (BioGRID) [PMID 19738201]; HSPA8 (BioGRID) [PMID 19738201].
FN1 interacts with HSPA9 (BioGRID) [PMID 19738201]; HSPB1 (BioGRID) [PMID 19738201]; HSPD1 (BioGRID) [PMID 19738201]; HSPE1 (BioGRID) [PMID 19738201]; HSPG2 (IntAct/BioGRID) [PMID 11493006, 19738201]; IARS1 (BioGRID) [PMID 19738201]; IDI1 (IntAct/BioGRID) [PMID 19738201]; IGDCC4 (HPRD) [PMID 15174051]; IGF1 (HPRD) [PMID 11344214]; IGF2BP1 (BioGRID) [PMID 19738201]; IGF2BP2 (BioGRID) [PMID 19738201]; IGF2BP3 (IntAct/BioGRID) [PMID 19738201]; IGF2R (IntAct/BioGRID) [PMID 19738201]; IGFBP3 (BioGRID/HPRD) [PMID 11344214, 12127836]; IGFBP5 (HPRD) [PMID 14645245]; IGHA1 (IntAct) [PMID 15174051]; IGHG1 (IntAct/HPRD) [PMID 15174051]; IGHM (IntAct/HPRD) [PMID 15174051]; IGKC (HPRD) [PMID 15174051]; IGLL5 (BioGRID) [PMID 23750785]; ILF2 (BioGRID) [PMID 19738201]; ILF3 (IntAct/BioGRID) [PMID 19738201]; ILK (IntAct/BioGRID) [PMID 19738201]; IMPDH2 (IntAct/BioGRID) [PMID 19738201]; INSIG1 (BioGRID) [PMID 32322062].
FN1 interacts with IPO4 (IntAct/BioGRID) [PMID 19738201]; IPO5 (IntAct/BioGRID) [PMID 19738201]; IQGAP1 (IntAct/BioGRID) [PMID 19738201]; IST1 (BioGRID) [PMID 19738201]; ITGA2 (HPRD) [PMID 15174051]; ITGA2B (BioGRID) [PMID 11478883]; ITGA3 (BioGRID/HPRD) [PMID 7681433, 9733622]; ITGA4 (IntAct/BioGRID/HPRD) [PMID 11010812, 19738201, 24789099]; ITGA5 (IntAct/BioGRID/HPRD) [PMID 1532572, 7681433, 11149921, 11801679, 14709558, 16055535 and 8 more]; ITGAV (IntAct/DIP/BioGRID/HPRD) [PMID 1694173, 8120056, 12917446, 19738201, 24658351]; ITGB1 (IntAct/BioGRID/HPRD) [PMID 7681433, 11010812, 11149921, 16055535, 19738201, 21985969 and 5 more]; ITGB3 (IntAct/DIP/BioGRID/HPRD) [PMID 1694173, 11478883, 24658351, 24789099]; ITGB5 (BioGRID/HPRD) [PMID 15174051, 30451988]; ITGB6 (BioGRID/HPRD) [PMID 1532572, 8120056, 12917446]; ITGB7 (BioGRID/HPRD) [PMID 1372909]; ITIH1 (BioGRID/HPRD) [PMID 15174051, 23750785]; ITIH2 (BioGRID) [PMID 23750785]; ITIH4 (BioGRID) [PMID 23750785]; JARID2 (HPRD) [PMID 15174051]; KANK2 (IntAct/BioGRID) [PMID 19738201]; KARS1 (IntAct/BioGRID) [PMID 19738201]; KCNMA1 (HPRD) [PMID 15174051]; KHSRP (BioGRID) [PMID 19738201]; KIDINS220 (IntAct/BioGRID) [PMID 19738201]; KIF2C (BioGRID) [PMID 19738201].
FN1 interacts with KLK10 (BioGRID) [PMID 33961781]; KLK3 (IntAct/BioGRID/HPRD) [PMID 9016396, 15174051, 25241761]; KPNA2 (IntAct/BioGRID) [PMID 19738201, 21988832]; KPNB1 (IntAct/BioGRID) [PMID 19738201]; KRT1 (IntAct/BioGRID/HPRD) [PMID 15174051, 19738201]; KRT10 (IntAct/BioGRID/HPRD) [PMID 15174051, 19738201]; KRT13 (HPRD) [PMID 15174051]; KRT14 (HPRD) [PMID 15174051]; KRT16 (BioGRID/HPRD) [PMID 15174051, 19738201]; KRT18 (IntAct/BioGRID) [PMID 19738201]; KRT19 (BioGRID) [PMID 19738201]; KRT2 (IntAct/BioGRID) [PMID 19738201]; KRT31 (IntAct/BioGRID) [PMID 19738201]; KRT5 (IntAct/BioGRID/HPRD) [PMID 15174051, 19738201]; KRT6A (HPRD) [PMID 15174051]; KRT6B (HPRD) [PMID 15174051]; KRT72 (HPRD) [PMID 15174051]; KRT8 (BioGRID) [PMID 19738201]; KRT81 (BioGRID) [PMID 19738201]; KRT9 (BioGRID/HPRD) [PMID 15174051, 19738201]; L1TD1 (IntAct) [PMID 25702638]; LACRT (BioGRID/HPRD) [PMID 11419941]; LAIR2 (BioGRID) [PMID 33961781]; LARS1 (BioGRID) [PMID 19738201]; LASP1 (IntAct/BioGRID) [PMID 19738201].
FN1 interacts with LAT (HPRD) [PMID 15174051]; LCP1 (IntAct/BioGRID) [PMID 19738201]; LDB3 (HPRD) [PMID 15174051]; LDHA (IntAct/BioGRID) [PMID 19738201]; LDHB (IntAct/BioGRID) [PMID 19738201]; LGALS1 (IntAct/BioGRID/HPRD) [PMID 12527107, 19738201, 33961781]; LGALS3 (IntAct/BioGRID) [PMID 26186194, 28514442, 33961781]; LGALS3BP (IntAct/BioGRID/HPRD) [PMID 9501082, 28514442, 33961781]; LGALS7 (BioGRID) [PMID 33961781]; LGALS7B (BioGRID) [PMID 33961781]; LGALS8 (IntAct/BioGRID) [PMID 26186194, 28514442, 33961781]; LGALS9 (IntAct/BioGRID) [PMID 26186194, 28514442, 33961781]; LMNA (BioGRID) [PMID 19738201]; LMNB1 (BioGRID) [PMID 19738201]; LOX (IntAct) [PMID 21690299]; LOXL3 (IntAct) [PMID 26954549]; LPA (IntAct/BioGRID/HPRD) [PMID 2531657, 9269765]; LRBA (IntAct/BioGRID) [PMID 19738201]; LRPPRC (BioGRID) [PMID 19738201]; LRRC59 (IntAct/BioGRID) [PMID 19738201]; LSM12 (IntAct/BioGRID) [PMID 19738201]; LTBP1 (BioGRID/HPRD) [PMID 8756760, 25369932]; LY6G5B (BioGRID) [PMID 19738201]; LYPLA1 (BioGRID) [PMID 19738201]; MACF1 (IntAct/BioGRID/HPRD) [PMID 15174051, 19738201].
FN1 interacts with MACROH2A1 (BioGRID) [PMID 19738201]; MAG (HPRD) [PMID 11423128]; MAP4 (IntAct/BioGRID) [PMID 19738201]; MAPRE1 (IntAct/BioGRID) [PMID 19738201]; MAPT (IntAct) [PMID 26402096]; MARS1 (BioGRID) [PMID 19738201]; MAT2B (BioGRID) [PMID 33961781]; MATN2 (HPRD) [PMID 12180907]; MATR3 (BioGRID) [PMID 19738201]; MBNL1 (BioGRID) [PMID 19738201]; MCM2 (IntAct/BioGRID) [PMID 19738201]; MCM3 (IntAct/BioGRID) [PMID 19738201]; MCM5 (BioGRID) [PMID 19738201]; MCM6 (IntAct/BioGRID) [PMID 19738201]; MCM7 (BioGRID) [PMID 19738201]; MDH2 (IntAct/BioGRID) [PMID 19738201]; MDN1 (IntAct/BioGRID) [PMID 19738201]; MEP1A (BioGRID/HPRD) [PMID 8063866]; MEP1B (BioGRID/HPRD) [PMID 8063866]; MEPE (IntAct/BioGRID) [PMID 28514442, 33961781]; METTL14 (IntAct/BioGRID) [PMID 29507755]; MIA (BioGRID/HPRD) [PMID 11157741]; MIA2 (HPRD) [PMID 15174051]; MIF (BioGRID) [PMID 19738201]; MMP2 (IntAct/BioGRID) [PMID 28514442, 33961781].